# BL119 (ATR)

Organism: Homo sapiens
Source: Harmonizome dataset NURSA Protein Complexes
Set type: protein complex
Association: protein-protein complex associations by identification of protein in complex recovered using IP-MS
Measurement: protein complex by immuno-precipitation followed by mass spectrometry

Genes (268):
MATR3, DDX21, XRCC6, CLASP2, PTBP1, MYH9, HNRNPH3, RPL9, COQ6, PCMT1, RPS2, DDX3Y, ELAVL1, SNRPA1, EFTUD2, MYL12A, HSPA6, HSP90AB1, PNO1, RUVBL2, HSPA8, RPL4, PCBP2, RPL26L1, RPL3,
H1-1, PPIB, RASAL2, ALPI, ACTN4, RFC5, SKP1, RFC1, MYO9A, HNRNPA2B1, PHGDH, TOP2A, ILF3, CAPZA1, XRCC5, RPS6, EIF4A2, ARHGEF2, TUBA3E, NDRG1, HNRNPR, RPL18, ACTR2, CHMP2A, RPL7,
CTTN, HRNR, SEPTIN9, WRNIP1, RPL18A, ILF2, TAF15, CDC5L, EXOSC7, HSPB1, NIBAN2, API5, HSPA5, PPP1R12C, RPL28, RPL14, EXOSC10, TOP2B, SMARCA1, CLASP1, MORC2, RFC3, SLTM, VIM, YKT6,
S100A9, RPS27A, BASP1, POLR1E, PUM1, IRF2BP2, NOP2, DNAJA1, DSG1, MAGED2, TPM2, DIAPH3, LMNA, GAPDH, RPS3, RPL27A, RPL6, PDCD6IP, EXOSC1, EEF1B2P3, SF3B3, COPZ1, RYR2, MAD1L1, RBBP4,
ARFGAP3, EEF1D, RPL23A, TRIM28, PYGL, EEF1A2, CEP128, RPL13, DDX39A, TMPO, EXOSC9, RFC4, ARPC4, RPL11, RPL21, RPS8, MTREX, U2AF2, NOLC1, NPM1, RPL7A, GTF3C2, PHF12, LIMCH1, RPS9,
HSPA1B, CCT2, DDX5, CAPZB, U2AF1, ACTBL2, KIF23, EXOSC6, RPL15, SYMPK, RBM25, MYL9, KPNB1, RPL12, FLYWCH1, RCN1, DHX15, DDX3X, RPLP0, ARHGAP27, TTN, RBMXL1, YWHAE, KPNA4, LAS1L,
MYO1C, TRIP13, HSPA9, DDX17, DDX50, RACGAP1, HNRNPM, XPO1, DCD, PSMB1, CFAP20, PCBP1, SCUBE3, RANGAP1, HCFC1, BAIAP2L1, PUF60, RPL10, SRSF7, RBM39, FIP1L1, GTF2I, REL, ALYREF, PLOD3,
ACTL6A, RBM14, TUBB, PDCD10, H1-3, AKAP8L, POLR1G, MPRIP, RFC2, RPS13, HNRNPAB, LMO7, EBNA1BP2, HNRNPC, GNAI2, DNM2, TOP1, APPL2, STOML2, HNRNPU, TARDBP, HSP90AA1, RPS4Y1, PARP1, SMARCA5,
AFAP1, RBM10, SFPQ, DDX52, CALU, SORBS2, RPS18, NUCLEOLIN, RPL10A, LIMA1, MOB1A, HSP90B1, S100A7, GTF3C5, MYBBP1A, PPP1CC, RIF1, SMARCB1, KPNA3, EEF1G, SUGP2, TPM3, KHDRBS1, CPSF3, YBX1,
RPL19, RPS5, TUBA1B, PABPC1, RPL8, RPL26, RPS4X, RPS3A, FLII, EMSY, RRN3, EIF4A3, HNRNPF, HNRNPA1, RPL13A, DHX9, RPL17P39, USO1, MTA2, RFX5, NEFM, PPP1R12A, HSPA1L, PDCD6, ACTC1,
PRPF19, SRP14, ACTA1, HNRNPK, VARS1, HNRNPH2, LDLR, ACTB, RPS7, CSE1L, ANXA2, TPM1, DDB1, ACTN3, RPL29, CCT7, DBN1, EEF1A1
